Organism: Caenorhabditis elegans
Source: Gene Ontology annotations
Aspect: cellular component
Evidence codes: IBA biological aspect of ancestor; IDA direct assay; IEA electronic annotation

Genes annotated directly (6):
- gtap-2: part of, IDA PMID:37313686
- Y73B6BL.289 (Biogenesis of lysosome-related organelles complex 1 subunit 2): part of, IBA
- gtap-1 (Dynein heavy chain 7, axonemal): part of, IDA PMID:37313686
- tbg-1 (Tubulin gamma chain): part of, IEA
- gip-1: part of, IBA
- blos-2 (Biogenesis of lysosome-related organelles complex 1 subunit 2): part of, IBA

GO term: gamma-tubulin complex
A multiprotein complex composed of gamma-tubulin and other non-tubulin proteins. Gamma-tubulin complexes are localized to microtubule organizing centers, and play an important role in the nucleation of microtubules. The number and complexity of non-tubulin proteins associated with these complexes varies between species.
Identifier: GO:0000930
Parent terms: is a protein-containing complex; part of microtubule organizing center
Child terms with annotated genes: gamma-tubulin ring complex (1)
